Organism: Homo sapiens
Source: Harmonizome dataset Achilles Cell Line Gene Essentiality Profiles
Set type: cell line
Association: gene-cell line associations by sensitivity of cell line to gene knockdown
Measurement: relative cell proliferation

Increased fitness (167):
TOP1, ZNF805, LTB4R, SP5, GPR83, EEF2, NR1H3, ADNP, RNF24, SELE, SPSB1, LUC7L, GAL3ST4, INMT, MAP6, UBAP1, HRK, TPSG1, PRDX1, IKBKB, IGLL1, CASP14, CAMK1, ZNF568, FBXO15,
CDKN1A, CCDC71, PRDX3, MAPK4, MEX3D, H2AC6, RIT1, HNRNPM, IL12RB1, GSDME, ATP5F1A, MGMT, HDAC8, SULT1C2, ECD, CCL7, TBX3, DCTN4, CBLL2, SNX2, ERBB3, GJA3, AQR, NDUFA2, SLC25A3,
CAPSL, BARHL1, HNF4G, RIC8B, HNF1A, WNT5A, CBX7, H2AC13, RGS19, PLAGL1, EFCAB11, TRIP12, SLC25A22, MET, POLA1, ATP5PO, PRSS12, H2AC15, IGFBP4, SRSF3, TXNL4A, ERBIN, HAAO, FOXD4L4, PEX5,
MYBBP1A, RBM10, JUNB, ARPC1B, WNK3, ALDH9A1, ATP5PD, FBXW11, SSRP1, DMAP1, PRSS30P, HSD17B10, MYO18A, ARHGAP35, C1QBP, FOXD4L5, IARS2, ZNF275, IL18, MAGED1, CPA6, ONECUT2, CIC, ISCU, EGR2,
OR2AK2, MAP7D1, NINJ1, AKT2, TWIST1, PRSS33, KDM3B, NAE1, FFAR3, MYOC, POLR2K, FOXA3, ABHD10, CP, DLX6, HNRNPK, CDK13, PRKN, CST2, RNF20, ZNF579, PKD2L2, TOPORS, KIR3DX1, INTS4P2,
KCNB2, FAM131B, ST6GALNAC6, SOD3, SOX18, STAT5B, H1-7, FAM3C, NAA38, KCNJ2, ADIPOR1, TAF11, DDX60, SP1, RAB11FIP4, SLC6A20, PPIE, ELOB, NPTX2, POLR1F, KLHL4, ZIM2, NRAS, DLG5, WWTR1,
MSC, FBXO11, GTF2A1L, GJA9-MYCBP, SLC19A3, NDUFS7, CACNA2D3, SERPING1, KISS1, HPGDS, HAND2, FOXM1, CCL25, ADAM22, IFNA8, HNRNPA1L2, CLIP1

Decreased fitness (172):
MARF1, ZBTB26, BMP2K, ZNF324, CDH13, RALGAPA1, NRIP1, CNTF, PRCP, LOC652119, BAZ1A, ABCB5, GPR160, POLM, ZNF587, ZNF35, GLS2, OR10A5, OR4K17, ARG2, PISD, COG3, RAB5B, ST8SIA2, NID1,
AKIP1, INPP5K, SEMA3A, EHMT2, THBS3, CDKL1, CD46, CLASRP, GCM1, OR2T5, GRIN1, DRP2, ENAM, ESCO1, EIF4G1, OR12D3, ZNF91, EMD, LAD1, EPHA4, EPS15L1, UTRN, MEF2A, IFT57, ABCB9,
CRLF3, PI4KB, MRGPRD, PLCB2, LRP4, KIR3DL3, SLC22A7, MBD6, EGFL6, BCL2L13, ZNF195, OR4D1, SENP5, CYP8B1, ATRX, ADRB2, DGKH, CLXN, ZNF417, SUGT1, QSOX1, PDS5B, GIMAP4, KCNH7, EEF1D,
PSMD5, TNFRSF14, ZFP91-CNTF, GUCY2F, MS4A4A, ARSF, IRF8, HOXB4, UGT1A3, RARS2, NUDT9, SLC13A1, OSR1, AGPAT3, POLA2, LYRM2, NR2E1, HMSD, GALNT13, ADGRD1, CDH5, RNF183, RC3H2, CHEK2P2, SNAPIN,
NUMB, AP3M2, PLA2R1, SLC4A5, PCDHGA11, RCN2, TAS2R5, SLC39A1, ZNF449, SCYL3, PCLO, FCER1A, RBP4, PCCA, ITGB3BP, FBXL20, PAX4, POMGNT1, KDM2A, ATP6V1D, RGS17, CLEC2D, TRHR, GK5, ATP6V0D2,
NUP107, LPP, AP3B1, CD59, TMC7, ELP3, TMPRSS11D, CPAP, CNTRL, QDPR, ARL9, MARCO, CD274, LEPROT, UGT2B15, ARHGEF12, HPS6, GFUS, GLP1R, SNTB1, ST13, DBH, NANP, NECTIN3, TEAD1,
SPOCK3, IL17RB, ZNF107, ENTPD5, TUBA3C, RASSF2, GDPD5, AGPAT5, SLC31A1, SMPD1, B3GNT5, NCBP3, GABRQ, SPOCK1, BMP15, SPCS2, FCGBP, IVNS1ABP, MAP3K14, OR52L1, PPP1R1A, SARS1

Set: DBTRG05MG
